negative regulation of formation of translation preinitiation complex
Sus scrofa, Gene Ontology annotations

Any process that stops, prevents or reduces the frequency, rate or extent of formation of translation preinitiation complex.

Identifier: GO:1901194
Synonyms: down regulation of formation of translation pre-initiation complex; down regulation of formation of translation preinitiation complex; down regulation of translation preinitiation complex assembly; down-regulation of formation of translation pre-initiation complex; down-regulation of formation of translation preinitiation complex; down-regulation of translation preinitiation complex assembly
Parent terms: is a negative regulation of protein-containing complex assembly; is a regulation of formation of translation preinitiation complex; is a negative regulation of cytoplasmic translational initiation
Regulates: negatively regulates formation of translation preinitiation complex
Aspect: biological process
Evidence codes: ISS sequence or structural similarity

Genes annotated directly (1):
- RPL13A (ribosomal protein L13a): involved in, ISS
